cdh23
Danio rerio, FishEnrichr library GO Biological Process 2018

Set type: genes annotated to a Gene Ontology biological process

Genes (53):
arf6a arl1 arl6 arl8 becn1 cdc42 chmp2a clec16a golga5 heatr5a heatr5b necap1 necap2 rab11al rab35a rab41 rac3a rac3b sft2d2a sft2d2b si:dkey-16l2 si:dkey-76b14 snap23 snap29 snap47
spag9a stx2a stx2b stx3a stx5al syt11a syt11b syt3 syt4 syt8 sytl2a sytl2b tomt vamp7 vps26bl vps29 vps35 vps39 vps51 vps52 vps53 vps54 vti1a vti1b wipf1a
wipf1b zgc:100846 zgc:77650
